HNRNPA0 (Homo sapiens): relations recorded in curated interaction databases

HNRNPA0 interacts with AAR2 (BioGRID) [PMID 28515276]; ABCF1 (BioGRID) [PMID 22863883]; ACE2 (BioGRID) [PMID 34709727, 36057605]; AHCY (IntAct) [PMID 28877994]; AICDA (BioGRID) [PMID 23277564]; AIMP2 (BioGRID) [PMID 35546148]; ANLN (BioGRID) [PMID 31586073]; AR (BioGRID) [PMID 35785414]; ARAF (BioGRID) [PMID 29777862]; ARRB2 (IntAct/BioGRID) [PMID 17620599]; ATF1 (BioGRID) [PMID 29884807, 35271311]; ATG12 (IntAct) [PMID 17353931]; ATG13 (BioGRID) [PMID 35271311]; ATG16L1 (BioGRID) [PMID 30196744]; ATP5F1A (BioGRID) [PMID 35831314]; BCAS2 (BioGRID) [PMID 22939629]; BIRC3 (BioGRID) [PMID 30948266]; BMI1 (IntAct/BioGRID) [PMID 34316702]; BRCA1 (BioGRID) [PMID 26831064]; BRD4 (BioGRID) [PMID 31239290, 35987950]; BRD7 (BioGRID) [PMID 30940648]; BTRC (BioGRID) [PMID 36199071]; CACYBP (BioGRID) [PMID 22939629]; CAND1 (IntAct/BioGRID) [PMID 21145461]; CAPZB (BioGRID) [PMID 35271311].
HNRNPA0 interacts with CASP3 (BIND) [PMID 16179924]; CASP7 (BIND) [PMID 16179924]; CCDC8 (BioGRID) [PMID 24711643]; CCNF (BioGRID) [PMID 33729478, 36114006]; CCT3 (IntAct/HPRD) [PMID 16169070]; CDK9 (BioGRID) [PMID 17643375]; CEP135 (IntAct) [PMID 35709258]; CEP55 (BioGRID) [PMID 34133714]; CEP63 (IntAct) [PMID 35709258]; CFTR (IntAct) [PMID 36012204]; CHD3 (BioGRID) [PMID 28977666]; CHD4 (BioGRID) [PMID 28977666]; CHMP4B (BioGRID) [PMID 31586073]; CIRBP (IntAct/BioGRID) [PMID 22365833]; CIT (BioGRID) [PMID 31586073]; CLK1 (BioGRID) [PMID 26167880]; COPS5 (IntAct/BioGRID) [PMID 21145461]; COX5A (BioGRID) [PMID 22939629]; CPOX (BioGRID) [PMID 35831314]; CPSF6 (BioGRID) [PMID 35271311]; CSF2 (BioGRID) [PMID 12565831]; CTBP1 (IntAct) [PMID 31041561]; CTSB (BIND) [PMID 16179924]; CTTN (IntAct) [PMID 28877994]; CUL1 (IntAct/BioGRID) [PMID 21145461].
HNRNPA0 interacts with CUL2 (IntAct/BioGRID) [PMID 21145461]; CUL3 (IntAct/BioGRID) [PMID 21145461, 35563538]; CUL4B (BioGRID) [PMID 28225217]; CUL5 (IntAct/BioGRID) [PMID 21145461]; CUL7 (BioGRID) [PMID 24711643]; DCPS (BioGRID) [PMID 29478914]; DDRGK1 (BioGRID) [PMID 32807901]; DDX21 (BioGRID) [PMID 35271311]; DDX41 (IntAct) [PMID 25920683]; DDX5 (IntAct/BioGRID) [PMID 22365833, 22939629]; DDX6 (BioGRID) [PMID 35271311]; DHX9 (BioGRID) [PMID 22863883, 35271311]; DLD (BioGRID) [PMID 35831314]; DNAJC19 (BioGRID) [PMID 33957083]; DOT1L (BioGRID) [PMID 35850772]; DPP4 (BioGRID) [PMID 34709727]; DTX2 (BioGRID) [PMID 35198878]; DYNC1I2 (BioGRID) [PMID 22863883]; DYNC1LI1 (BioGRID) [PMID 22863883]; ECT2 (BioGRID) [PMID 31586073]; EED (BioGRID) [PMID 24457600]; EEF2 (BioGRID) [PMID 22939629, 35831314]; EFTUD2 (BioGRID) [PMID 28515276]; EIF4A3 (BioGRID) [PMID 22939629]; EIF4H (BioGRID) [PMID 22939629].
HNRNPA0 interacts with ELAVL1 (BioGRID) [PMID 19322201]; ESR1 (IntAct/BioGRID) [PMID 21182205]; FANCD2 (BioGRID) [PMID 31180492]; FBP1 (BioGRID) [PMID 32041737]; FBXW11 (BioGRID) [PMID 25515538, 25900982]; FBXW7 (BioGRID) [PMID 33658012]; FLNB (BioGRID) [PMID 22939629]; FN1 (BioGRID) [PMID 19738201]; FOXC1 (BioGRID) [PMID 34551306]; FURIN (BioGRID) [PMID 34709727]; FUS (BioGRID) [PMID 29884807, 35271311]; FYN (IntAct/BioGRID) [PMID 31980649]; FZR1 (BioGRID) [PMID 33306668]; GABARAP (IntAct) [PMID 20562859]; GABARAPL2 (IntAct) [PMID 20562859]; GADD45A (BioGRID) [PMID 20932473]; GAPDH (BioGRID) [PMID 35831314]; GATA4 (BioGRID) [PMID 35182466]; GLDC (BioGRID) [PMID 34244482]; GPC1 (BioGRID) [PMID 27576135]; GPX4 (BioGRID) [PMID 35831314]; GRWD1 (BioGRID) [PMID 29991511]; H2AC4 (BioGRID) [PMID 27248496]; H2AC8 (BioGRID) [PMID 27248496]; H2BC3 (BioGRID) [PMID 27248496].
HNRNPA0 interacts with H4C1 (BioGRID) [PMID 27248496, 30804502]; H4C11 (BioGRID) [PMID 27248496, 30804502]; H4C12 (BioGRID) [PMID 27248496, 30804502]; H4C13 (BioGRID) [PMID 27248496, 30804502]; H4C14 (BioGRID) [PMID 27248496, 30804502]; H4C15 (BioGRID) [PMID 27248496, 30804502]; H4C16 (BioGRID) [PMID 27248496, 30804502]; H4C2 (BioGRID) [PMID 27248496, 30804502]; H4C3 (BioGRID) [PMID 27248496, 30804502]; H4C4 (BioGRID) [PMID 27248496, 30804502]; H4C5 (BioGRID) [PMID 27248496, 30804502]; H4C6 (BioGRID) [PMID 27248496, 30804502]; H4C8 (BioGRID) [PMID 27248496, 30804502]; H4C9 (BioGRID) [PMID 27248496, 30804502]; HDAC6 (BioGRID) [PMID 35676659]; HEATR3 (BioGRID) [PMID 35271311]; HEXIM1 (BioGRID) [PMID 29845934]; HNF4A (BIND) [PMID 14988562]; HNRNPA1 (IntAct/BioGRID) [PMID 25324306, 26496610, 34079125]; HNRNPA1L2 (IntAct/BioGRID) [PMID 30021884]; HNRNPA2B1 (IntAct/BioGRID) [PMID 30021884, 35271311]; HNRNPAB (BioGRID) [PMID 22939629]; HNRNPC (BioGRID) [PMID 35271311]; HNRNPD (BioGRID) [PMID 22939629, 26318153, 35271311]; HNRNPDL (BioGRID) [PMID 22939629].
HNRNPA0 interacts with HNRNPF (IntAct/BioGRID) [PMID 22365833, 22939629]; HNRNPH1 (BioGRID) [PMID 22939629, 26760575, 35271311]; HNRNPH2 (IntAct/BioGRID) [PMID 22365833, 26496610]; HNRNPH3 (IntAct/BioGRID) [PMID 22365833]; HNRNPK (IntAct/BioGRID) [PMID 22365833, 22939629]; HNRNPL (BioGRID) [PMID 22939629, 35271311]; HNRNPM (BioGRID) [PMID 22939629]; HNRNPR (BioGRID) [PMID 22939629]; HNRNPU (IntAct/BioGRID) [PMID 22939629, 26496610, 35271311]; HNRNPUL1 (BioGRID) [PMID 22939629]; IGF2BP1 (BioGRID) [PMID 35271311]; IL7R (BioGRID) [PMID 23151878]; ILF3 (BioGRID) [PMID 35271311]; INS (BioGRID) [PMID 32457219]; ITFG1 (BioGRID) [PMID 25437307]; ITGA4 (BioGRID) [PMID 22623428]; JUN (IntAct) [PMID 25609649]; KHDRBS2 (BioGRID) [PMID 17643375, 34133714]; KIF14 (BioGRID) [PMID 31586073]; KIF20A (BioGRID) [PMID 31586073]; KRAS (BioGRID) [PMID 27684187]; LARP7 (BioGRID) [PMID 29845934]; LIN28A (IntAct) [PMID 34816099]; LMNA (BioGRID) [PMID 22412018]; LRRK2 (IntAct) [PMID 31046837].
HNRNPA0 interacts with MALAT1 (BioGRID) [PMID 28973437]; MAP1LC3A (IntAct) [PMID 20562859]; MAP1LC3B (IntAct) [PMID 20562859]; MAP2 (BioGRID) [PMID 22863883]; MAPK6 (IntAct/BioGRID) [PMID 21900206]; MAPKAPK2 (BIND/BioGRID/HPRD) [PMID 12456657]; MAPT (IntAct) [PMID 26269332, 35063084]; MAST3 (IntAct/BioGRID) [PMID 25852190]; MATR3 (IntAct/BioGRID) [PMID 26496610, 29511296, 29884807]; MEPCE (BioGRID) [PMID 17643375, 29845934]; MIR1-1 (BioGRID) [PMID 28431233]; MIR1-2 (BioGRID) [PMID 28431233]; MIR106A (BioGRID) [PMID 28431233]; MIR106B (BioGRID) [PMID 28431233]; MIR107 (BioGRID) [PMID 28431233]; MIR10B (BioGRID) [PMID 28431233]; MIR122 (BioGRID) [PMID 28431233]; MIR128-1 (BioGRID) [PMID 28431233]; MIR128-2 (BioGRID) [PMID 28431233]; MIR138-1 (BioGRID) [PMID 28431233]; MIR138-2 (BioGRID) [PMID 28431233]; MIR140 (BioGRID) [PMID 28431233]; MIR141 (BioGRID) [PMID 28431233]; MIR143 (BioGRID) [PMID 28431233]; MIR145 (BioGRID) [PMID 28431233].
HNRNPA0 interacts with MIR155 (BioGRID) [PMID 28431233]; MIR15A (BioGRID) [PMID 28431233]; MIR15B (BioGRID) [PMID 28431233]; MIR16-1 (BioGRID) [PMID 28431233]; MIR16-2 (BioGRID) [PMID 28431233]; MIR17 (BioGRID) [PMID 28431233]; MIR18A (BioGRID) [PMID 28431233]; MIR18B (BioGRID) [PMID 28431233]; MIR199A1 (BioGRID) [PMID 28431233]; MIR199A2 (BioGRID) [PMID 28431233]; MIR19A (BioGRID) [PMID 28431233]; MIR19B1 (BioGRID) [PMID 28431233]; MIR19B2 (BioGRID) [PMID 28431233]; MIR200A (BioGRID) [PMID 28431233]; MIR200B (BioGRID) [PMID 28431233]; MIR200C (BioGRID) [PMID 28431233]; MIR205 (BioGRID) [PMID 28431233]; MIR206 (BioGRID) [PMID 28431233]; MIR20A (BioGRID) [PMID 28431233]; MIR20B (BioGRID) [PMID 28431233]; MIR21 (BioGRID) [PMID 28431233]; MIR214 (BioGRID) [PMID 28431233]; MIR221 (BioGRID) [PMID 28431233]; MIR222 (BioGRID) [PMID 28431233]; MIR25 (BioGRID) [PMID 28431233].
HNRNPA0 interacts with MIR29A (BioGRID) [PMID 28431233]; MIR29B1 (BioGRID) [PMID 28431233]; MIR29B2 (BioGRID) [PMID 28431233]; MIR29C (BioGRID) [PMID 28431233]; MIR31 (BioGRID) [PMID 28431233]; MIR34A (BioGRID) [PMID 28431233]; MIR34B (BioGRID) [PMID 28431233]; MIR34C (BioGRID) [PMID 28431233]; MIR363 (BioGRID) [PMID 28431233]; MIR429 (BioGRID) [PMID 28431233]; MIR451A (BioGRID) [PMID 28431233]; MIR7-2 (BioGRID) [PMID 28431233]; MIR7-3 (BioGRID) [PMID 28431233]; MIR9-1 (BioGRID) [PMID 28431233]; MIR9-2 (BioGRID) [PMID 28431233]; MIR9-3 (BioGRID) [PMID 28431233]; MIR92A1 (BioGRID) [PMID 28431233]; MIR92A2 (BioGRID) [PMID 28431233]; MIR93 (BioGRID) [PMID 28431233]; MIR98 (BioGRID) [PMID 28431233]; MIRLET7A1 (BioGRID) [PMID 28431233]; MIRLET7A2 (BioGRID) [PMID 28431233]; MIRLET7A3 (BioGRID) [PMID 28431233]; MIRLET7B (BioGRID) [PMID 28431233]; MIRLET7C (BioGRID) [PMID 28431233].
HNRNPA0 interacts with MIRLET7D (BioGRID) [PMID 28431233]; MIRLET7E (BioGRID) [PMID 28431233]; MIRLET7F1 (BioGRID) [PMID 28431233]; MIRLET7F2 (BioGRID) [PMID 28431233]; MIRLET7G (BioGRID) [PMID 28431233]; MIRLET7I (BioGRID) [PMID 28431233]; MOV10 (IntAct/BioGRID) [PMID 30833792]; MRPL41 (BioGRID) [PMID 22939629]; MTDH (BioGRID) [PMID 22199357]; MTNR1A (IntAct/BioGRID/HPRD) [PMID 17215244, 26514267]; MTNR1B (HPRD) [PMID 17215244]; MYBBP1A (BioGRID) [PMID 22939629]; MYC (IntAct/BioGRID) [PMID 17314511, 29467282, 30415952, 35013218, 36424410]; MYCN (BioGRID) [PMID 35013218]; NAPA (IntAct) [PMID 28877994]; NAPG (IntAct) [PMID 28877994]; NBEAL2 (IntAct) [PMID 29187380]; NCBP1 (IntAct) [PMID 32960270]; NDN (IntAct/BioGRID) [PMID 32529326]; NEDD8 (IntAct/BioGRID) [PMID 21145461]; NEIL3 (BioGRID) [PMID 35031058]; NEK4 (IntAct/BioGRID) [PMID 25798074]; NFX1 (BioGRID) [PMID 31059266]; NKX3-1 (BioGRID) [PMID 18816836]; NMRAL1 (BioGRID) [PMID 31796584].
HNRNPA0 interacts with NPM1 (BioGRID) [PMID 23402259, 30532072]; NR2C2 (BioGRID) [PMID 30463901]; NTRK1 (BioGRID) [PMID 25921289]; NUDCD2 (BioGRID) [PMID 32665550]; NUPR1 (BioGRID) [PMID 32780723]; OASL (IntAct/BioGRID) [PMID 30833792]; OBSL1 (BioGRID) [PMID 24711643]; PCBP1 (BioGRID) [PMID 27684187]; PHB1 (BioGRID) [PMID 27025967]; PHGDH (IntAct) [PMID 28877994]; PLEKHA4 (BioGRID) [PMID 31091453]; PLEKHA7 (IntAct) [PMID 28877994]; PML (BioGRID) [PMID 30532072]; POC5 (IntAct) [PMID 35709258]; PRC1 (BioGRID) [PMID 31586073]; PRKN (BioGRID) [PMID 35256949]; PRP4K (BioGRID) [PMID 35271311]; PRR3 (BioGRID) [PMID 34133714]; PSMD12 (BioGRID) [PMID 22863883]; PSMD13 (BioGRID) [PMID 22863883]; PSMD8 (BioGRID) [PMID 22863883]; PSPC1 (BioGRID) [PMID 35271311]; PTBP1 (BioGRID) [PMID 22939629]; PXK (IntAct/BioGRID) [PMID 25852190]; RAB2A (BioGRID) [PMID 22939629].
HNRNPA0 interacts with RALY (BioGRID) [PMID 22939629]; RARA (BioGRID) [PMID 23402259, 30532072]; RBM14 (BioGRID) [PMID 22939629, 35271311]; RBM3 (BioGRID) [PMID 34133714]; RBM39 (BioGRID) [PMID 28302793, 35271311]; RBM42 (BioGRID) [PMID 34133714, 35271311]; RBM45 (IntAct/BioGRID) [PMID 26979993]; RBM8A (BioGRID) [PMID 35271311]; RBMX (BioGRID) [PMID 22939629, 34133714, 35271311]; RBX1 (BioGRID) [PMID 30349055]; RC3H1 (BioGRID) [PMID 30209976]; RC3H2 (BioGRID) [PMID 30209976]; RCHY1 (BioGRID) [PMID 34091597]; RECQL4 (BioGRID) [PMID 29229926]; REST (BioGRID) [PMID 27976729]; RIOK1 (BioGRID) [PMID 21081503]; RNF2 (BioGRID) [PMID 24457600]; RNF4 (BioGRID) [PMID 32521226]; RPA1 (BioGRID) [PMID 24332808]; RPA2 (BioGRID) [PMID 24332808]; RPA3 (BioGRID) [PMID 24332808]; RPN1 (IntAct) [PMID 28877994]; RPRD1B (IntAct) [PMID 28877994]; RPS15A (BioGRID) [PMID 22939629]; RPS16 (BioGRID) [PMID 35271311].
HNRNPA0 interacts with RPS27 (BioGRID) [PMID 22863883]; RPS3 (BioGRID) [PMID 22939629]; RPS6 (BioGRID) [PMID 22939629]; RPSA (IntAct/BioGRID) [PMID 22939629, 28877994]; RRBP1 (IntAct) [PMID 28877994]; RRP1B (IntAct) [PMID 20926688]; RSPRY1 (IntAct) [PMID 28877994]; SACS (IntAct/BioGRID) [PMID 30021884]; SAFB (IntAct) [PMID 28877994]; SDC4 (IntAct) [PMID 28877994]; SEC13 (IntAct) [PMID 28877994]; SEC23A (IntAct) [PMID 28877994]; SEC23B (IntAct) [PMID 28877994]; SEC24C (IntAct) [PMID 28877994]; SEH1L (IntAct) [PMID 28877994]; SEMA7A (IntAct) [PMID 28877994]; SEPHS1 (IntAct) [PMID 28877994]; SEPTIN2 (IntAct) [PMID 28877994]; SEPTIN7 (IntAct) [PMID 28877994]; SERPINH1 (IntAct) [PMID 28877994]; SET (IntAct) [PMID 28877994]; SETD1A (IntAct) [PMID 28877994]; SF1 (IntAct) [PMID 28877994]; SF3A1 (BioGRID) [PMID 35271311]; SF3B1 (BioGRID) [PMID 35271311].
HNRNPA0 interacts with SFPQ (IntAct) [PMID 28877994]; SGF29 (IntAct) [PMID 28877994]; SGTA (IntAct) [PMID 28877994]; SH3GL1 (IntAct) [PMID 28877994]; SH3KBP1 (IntAct) [PMID 28877994]; SHKBP1 (IntAct) [PMID 28877994]; SIPA1L3 (IntAct) [PMID 28877994]; SLBP (IntAct) [PMID 28877994]; SLU7 (BioGRID) [PMID 34133714]; SMN1 (IntAct) [PMID 28877994]; SMN2 (IntAct) [PMID 28877994]; SMTN (IntAct) [PMID 28877994]; SMURF1 (BioGRID) [PMID 23184937]; SNCA (BioGRID) [PMID 36634849]; SNRNP70 (IntAct/BioGRID) [PMID 28877994, 29802200]; SNRPA (BioGRID) [PMID 34133714, 35271311]; SNRPB (BioGRID) [PMID 35271311]; SNRPC (BioGRID) [PMID 35271311]; SNRPF (BioGRID) [PMID 35271311]; SNW1 (IntAct/BioGRID) [PMID 20467437, 28877994]; SNX9 (IntAct) [PMID 28877994]; SORBS1 (IntAct) [PMID 28877994]; SORBS2 (IntAct) [PMID 28877994]; SOX2 (BioGRID) [PMID 34732716]; SPINT1 (IntAct) [PMID 28877994].
HNRNPA0 interacts with SPRTN (BioGRID) [PMID 33567341]; SPTAN1 (IntAct) [PMID 28877994]; SPTBN1 (IntAct) [PMID 28877994]; SQSTM1 (IntAct/BioGRID) [PMID 28877994, 33545068]; SRC (IntAct/BioGRID) [PMID 28877994, 31980649]; SRRM2 (IntAct) [PMID 28877994]; SRRT (IntAct) [PMID 28877994]; SRSF1 (IntAct/BioGRID) [PMID 22365833]; SRSF3 (BioGRID) [PMID 22939629]; SRSF5 (BioGRID) [PMID 22939629]; SSR1 (IntAct) [PMID 28877994]; SSRP1 (BioGRID) [PMID 35271311]; STAU1 (BioGRID) [PMID 23125841, 30948266]; STIP1 (BioGRID) [PMID 33239621]; STOML2 (IntAct) [PMID 28877994]; STON2 (IntAct) [PMID 28877994]; STXBP2 (BioGRID) [PMID 35831314]; SUMO2 (BioGRID) [PMID 32786267]; SYNCRIP (BioGRID) [PMID 22939629]; TARDBP (BioGRID) [PMID 20020773]; TEX101 (IntAct/BioGRID) [PMID 30097533]; THOC6 (BioGRID) [PMID 22939629]; TNIP2 (BioGRID) [PMID 27609421]; TNPO1 (BioGRID) [PMID 35271311]; TOMM70 (IntAct) [PMID 36217030].
HNRNPA0 interacts with TOP1 (BioGRID) [PMID 35271311]; TOP3B (BioGRID) [PMID 34709727]; TP53 (BioGRID) [PMID 29653964]; TRIM11 (BioGRID) [PMID 34767673]; TRIM14 (BioGRID) [PMID 29053956]; TRIM25 (IntAct/BioGRID) [PMID 22810585, 29117863]; TRIM31 (BioGRID) [PMID 34650049]; TRIM50 (BioGRID) [PMID 28431233]; TRIM67 (BioGRID) [PMID 36215168]; U2AF2 (IntAct/BioGRID) [PMID 22365833, 26641092]; UBC (BioGRID) [PMID 16196087]; UFL1 (BioGRID) [PMID 32807901]; UPF1 (BioGRID) [PMID 35271311]; USE1 (IntAct) [PMID 19369418]; USP11 (BioGRID) [PMID 36490346]; USP14 (BioGRID) [PMID 30425250]; VCAM1 (IntAct/BioGRID) [PMID 19738201, 22623428]; WDR5 (BioGRID) [PMID 33022573]; WDR76 (BioGRID) [PMID 27248496, 31353912]; WWP2 (BioGRID) [PMID 31048545]; YBX1 (IntAct) [PMID 22118625]; ZC3H18 (IntAct/BioGRID) [PMID 29298432]; ZRANB1 (BioGRID) [PMID 35944360]; ZYX (IntAct/BioGRID) [PMID 30021884].